Protein_MAX_20946988
Homo sapiens, Harmonizome dataset ESCAPE Omics Signatures of Genes and Proteins for Stem Cells

Study: PMID:20946988
Set type: PubMedID
Association: gene-PubMedID associations by PubMedID of publication reporting gene signature
Measurement: association by data aggregation

Genes (14):
WDR5 KAT5 MYCN TRRAP MGA HSPA1A MNT MYC MXI1 EP400 PCGF6 BRD8 HSD17B8 DMAP1
